# cholangiocarcinoma (part 2 of 2)

Organism: Rattus norvegicus
Source: Rat Genome Database disease ontology annotations
Evidence codes: IAGP association of genotype and phenotype; IEP expression pattern; ISO sequence orthology

A bile duct adenocarcinoma that has material basis in bile duct epithelial cells.

Genes annotated directly, continued:
- Dmgdh: ISO from ClinVar PMID:25741868
- Chrng: ISO from ClinVar PMID:28492532
- Cep120: ISO from ClinVar PMID:28492532
- Slc16a1: ISO from ClinVar PMID:25741868
- Sord: ISO from ClinVar PMID:25741868
- Tmem126a: ISO from ClinVar PMID:25741868
- Mir21: ISO PMID:26456596
- Peg3: ISO from CTD PMID:22561520
- C3: ISO from ClinVar PMID:25741868
- Prss1: ISO PMID:8621252
- Trappc9: ISO from ClinVar PMID:25741868
- Muc5b: ISO PMID:11680592
- Alox5: ISO PMID:18507031
- Syne1 (spectrin repeat containing nuclear envelope protein 1): ISO from ClinVar PMID:25741868
- Robo2: ISO from CTD PMID:22561520

Genes annotated directly: ISO from ClinVar (1972):
4930474N05Rikl, A1cf, Aadat, Aak1, Aars2, Aatk, Abca13, Abca3, Abca4, Abca8, Abcb4, Abcc4, Abcd2, Abcd4, Abhd12, Abl1, Ablim1, Abo, Acad10, Acat1, Acer3, Aco1, Acot12, Acot8, Acox1,
Acp4, Acsl1, Acsl3, Acsm5, Actn1, Actr10, Actr2, Actr3b, Actr8, Acvr2a, Adam10, Adam12, Adamts12, Adamts17, Adamts8, Adamtsl3, Adap1, Adarb1, Adcy10, Adgrd1, Adgre5, Adgrg2, Adgrg6, Adgrl2, Adgrl4,
Adgrv1, Adipor1, Adora1, Adprh, Adss2, Aebp1, Afap1l1, Afap1l2, Afg2a, Agbl3, Agmo, Ago2, Agpat5, Agps, Agxt2, Ahi1, Ak8, Akip1, Akna, Akr1a1, Akr1b10, Akr1c1, Akr1c3, Akr1d1, Aldh16a1,
Aldh3b2, Aldh3b3, Alg13, Alg8, Alk, Alkal2, Alms1, Alpk2, Als2, Amfr, Amotl1, Amph, Anapc4, Angpt1, Ankh, Ankmy1, Ankrd13b, Ankrd16, Ankrd27, Ankrd44, Ankrd6, Anks1b, Ano7, Anpep, Antxr1,
Antxr2, Anxa3, Anxa6, Aoc2-ps1, Aopep, Aox1, Ap3b1, Apaf1, Apba3, Apbb3, Apc2, Apeh, Aplp1, Aplp2, Apoc1, Apoh, Apold1, Apoo, Appl1, Aqr, Ar, Araf, Arap2, Arel1, Arfgap1,
Arfgap3, Arfgef3, Arhgap10, Arhgap17, Arhgdib, Arhgef25, Arhgef26, Arhgef9, Arid1b, Arid3a, Arid4b, Arl3, Arl4a, Arl5b, Armc2, Arrb1, Arrdc5, Asap3, Asb5, Asb9, Ascc2, Asmt, Aspg, Aspm, Astn2,
Asxl2, Atad2, Atad2b, Atf6b, Atf7ip2, Atg10, Atg12, Atg2b, Atg4c, Atg9a, Atmin, Atp10a, Atp10d, Atp11b, Atp13a2, Atp23, Atp2b4, Atp5f1c, Atp6v1a, Atp6v1e1, Atp6v1h, Atp8b1, Atr, Aurka, Avl9,
Avpr1b, B3glct, B4galnt2, Bach2, Baiap3, Bcl2l11, Bcl7a, Bclaf1, Bco1, Bdnf, Bdp1, Best3, Bex2, Bhlhe41, Bicra, Bltp3a, Bmal2, Bmf, Bmp2, Boc, Bora, Bpifb1, Bpifc, Brap, Brcc3,
Brd1, Brd2, Brd7, Bricd5, Brwd3, Bsg, Bst1, Btaf1, Btbd8, Btf3l4, Bud13, Bzw1, C10h17orf99, C11h3orf52, C14h1orf146, C18h18orf54, C19h19orf53, C1h10orf143, C1h10orf90, C1h19orf18, C2cd3, C8a, C9h6orf132, Ca13, Ca14,
Cab39l, Cacna1d, Cacna2d3, Cacng1, Cadps2, Calcoco1, Cald1, Camkk2, Cand2, Canx, Cap1, Capg, Capn11, Capn12, Capn15, Capn7, Capza1, Card10, Card9, Carmil3, Cars1, Casp2, Cast, Catspere, Catspert,
Cbfa2t3, Cbfb, Cblb, Cbll1, Cbx8, Ccar1, Ccdc117, Ccdc136, Ccdc14, Ccdc15, Ccdc152, Ccdc175, Ccdc18, Ccdc33, Ccdc50, Ccdc57, Ccdc6, Ccdc68, Ccdc77, Ccdc7b, Ccdc88c, Ccdc91, Ccnd2, Ccnl1, Ccnl2,
Ccp110, Cct2, Cd200r1, Cd226, Cd2ap, Cd38, Cd44, Cd83, Cd99, Cdc27, Cdc42, Cdc42bpa, Cdc42bpb, Cdc5l, Cdh16, Cdh19, Cdh26, Cdhr2, Cdk1, Cdk10, Cdk13, Cdk14, Cdk5rap3, Cdr2l, Cds2,
Cdyl, Cela1, Celsr1, Cenpe, Cenpf, Cenph, Cenpo, Cenpv, Cep104, Cep112, Cep15, Cep170b, Cep192, Cep250, Cep290, Cep55, Cerk, Ces1d, Ces5a, Cfap206, Cfap263, Cfap61, Cfap68, Cfap69, Cfi,
Chct1, Chd4, Chd5, Chd6, Chd7, Chmp7, Chn2, Chrd, Chst1, Chsy1, Chtf18, Chtop, Ciapin1, Cimap1b, Cimap1d, Cimap2, Cimap3, Cip2a, Cirsr, Clcn4, Cldn16, Clec16a, Clec18a, Clec4b2, Clec6a-ps1,
Clip4, Clk2, Clnk, Cluh, Cmas, Cmip, Cndp2, Cnn1, Cnn3, Cnot3, Cnot4, Cnot6, Cnot7, Cnst, Cntn3, Cntn4, Cntrl, Cobll1, Cog3, Cog4, Cog6, Cog8, Col11a1, Col11a2, Col13a1,
Col15a1, Col22a1, Col25a1, Col27a1, Col4a1, Col4a4, Col5a1, Col5a2, Col5a3, Col7a1, Colec11, Colec12, Commd10, Copb1, Cope, Cops4, Coq3, Cped1, Cpne1, Cpne5, Cpne7, Cps1, Cpxm2, Cpz, Crcp,
Creb3l2, Crebrf, Creld2, Crhbp, Crim1, Crispld1, Crispld2, Crnkl1, Crppa, Cry2, Cse1l, Csgalnact2, Csmd1, Csmd3, Cspp1, Csrnp1, Csrp1, Ctbp2, Ctdp1, Ctnna1, Ctnnb1, Ctps2, Ctr9, Ctsc, Ctsf,
Ctsg, Cttnbp2nl, Ctu2, Cuedc1, Cul3, Cul9, Cux1, Cux2, Cx3cl1, Cyb5r2, Cyb5r3, Cybb, Cyp20a1, Cyp21a1, Cyp26c1, Cyp4f1, Dab2, Dag1, Dapp1, Dars1, Dcaf1, Dclk2, Dctn2, Dcun1d4, Dcxr,
Ddc, Ddx11, Ddx18, Ddx24, Ddx3y, Ddx5, Ddx55, Ddx6, Dennd2b, Dennd4a, Det1, Dgke, Dgkh, Dgkk, Dhrs13, Dhtkd1, Dhx16, Dhx9, Dimt1, Dip2a, Dld, Dlg2, Dlg5, Dlgap2, Dll1,
Dmbx1, Dmc1, Dmd, Dmpk, Dmrt3, Dmxl1, Dnaaf10, Dnaaf11, Dnaaf5, Dnaaf9, Dnah1, Dnah11, Dnah12, Dnah3, Dnah7, Dnah8, Dnah9, Dnai4, Dnajc1, Dnajc11, Dnhd1, Dnm1, Dnm3, Dnmt3a, Dock1,
Dock11, Dock7, Dock9, Dok4, Dok6, Dop1a, Dph5, Dpp10, Dpy19l4, Dpysl2, Dram1, Drosha, Dsc2, Dscaml1, Dstyk, Dtna, Dtnbp1, Duox1, Dusp16, Dusp3, Dync1li1, Dync2h1, Dynlt3, Dynlt4, Dynlt5,
Dyrk1a, Dyrk4, Dysf, E2f7, Eaf1, Ebna1bp2, Ebp, Echs1, Ecpas, Ednra, Eef1b2, Eeig2, Eepd1, Efcab5, Efcab6, Efcc1, Efnb1, Egflam, Egr4, Ehd1, Ehd2, Ehd3, Ehhadh, Ehmt2, Eif3a,
Eif3b, Eif3d, Eif3e, Eif4a2, Eif4b, Eif4e3, Eif5a, Eif5b, Elf2, Ell2, Elmo1, Emc2, Emcn, Emg1, Emilin2, Eml4, Eml5, Eml6, Endov, Engase, Enosf1, Enpep, Entpd2, Eny2, Ep400,
Epas1, Epc1, Epha10, Ephb3, Ephb4, Ephx4, Epn2, Eps8l2, Ercc2, Ercc6, Eri1, Ern2, Ero1a, Ero1b, Esf1, Esrrb, Esyt2, Etfa, Eva1c, Evc2, Exoc1, Exoc5, Exog, Exosc9, F13a1,
F8, Fads3, Faim2, Fam110b, Fam117a, Fam120b, Fam135a, Fam149a, Fam162a, Fam169a, Fam20c, Fam227b, Fam3c, Fam76a, Fam76b, Fam90a1a, Fam91a1, Fanca, Fancd2, Fancl, Farsb, Fas, Fastkd1, Fblim1, Fbln1,
Fbln7, Fbn1, Fbn2, Fbrsl1, Fbxl16, Fbxl18, Fbxl6, Fbxl7, Fbxo32, Fbxo33, Fbxo7, Fbxo8, Fbxw10, Fbxw4, Fcgbp, Fcho2, Fcrl2, Fdft1, Fer, Ferry3, Fez2, Fgd5, Fgf19, Fhad1, Fhip1b,
Fhip2b, Fhit, Fhod3, Figla, Fip1l1, Fitm2, Fkbp15, Flacc1, Flt3, Flywch2, Fmnl2, Fmnl3, Fn1, Fn3krp, Foxk2, Fras1, Frem2, Frg1, Frmd3, Frmd6, Frrs1, Frzb, Fsip1, Ftcd, Fto,
Fubp1, Fuz, Fxr1, Fxyd1, Fxyd3, Gabbr1, Gabpa, Gabre, Gabrg1, Gadd45a, Gadd45g, Gal, Galnt11, Galnt14, Galnt15, Galnt16, Galnt2, Galnt3, Garin5b, Garre1, Gas2, Gas2l1, Gask1a, Gbe1, Gbp1,
Gbp4, Gc, Gda, Gdi1, Gdpd4, Gen1, Get4, Gga3, Ggt5, Gigyf1, Gipr, Gkap1, Glb1, Glb1l3, Gldc, Glg1, Gli3, Gmcl1, Gmnn, Gmpr, Gmps, Gna15, Gnb1, Gng7, Gnrhr,
Golga3, Golga4, Gorasp1, Got2, Gp6, Gpat2, Gpat3, Gpatch1, Gpbp1, Gphn, Gpn2, Gpr142, Gpr155, Gpr161, Gprin3, Gps2, Gramd2a, Grb10, Grb7, Greb1, Grep1, Gria1, Grid1, Grid2, Grid2ip,
Grin2b, Gripap1, Grtp1, Gsap, Gse1, Gsg1, Gsta1, Gstm5l, Gtf2a1, Gtf2i, Gtf2ird1, Gtf3c1, Gtf3c3, Gzmb, Hacd2, Hace1, Hacl1, Hal, Hapln4, Has1, Haus6, Haus7, Havcr1, Hcls1, Hcn1,
Hcn2, Hdac4, Hdhd2, Heatr1, Hecw1, Helz, Helz2, Henmt1, Herc2, Herpud2, Hhipl1, Hif3a, Hip1r, Hipk2, Hipk3, Hkdc1, Hmga1, Hmgb2, Hmgcs1, Hnf1a, Hnrnpdl, Hook1, Hopx, Hp1bp3, Hps1,
Hps5, Hrg, Hs1bp3, Hsd17b4, Hsf1, Hspa4, Hspa4l, Hspa8, Hspa9, Hsph1, Htatip2, Hykk, Hyls1, Hyou1, Ids, Iffo2, Ifi44l, Ifnlr1, Ift140, Ift52, Igfbp3, Igfn1, Ighmbp2, Il12rb2, Il1rap,
Il1rl2, Il1rn, Il3ra, Immt, Impa1, Impdh2, Incenp, Ints1, Ints3, Ipo4, Ipo7, Iqcb1, Iqgap1, Iqgap2, Iqgap3, Irak2, Irf3, Isoc1, Isoc2a, Isyna1, Itga3, Itgae, Itgal, Itgam, Itgav,
Itgax, Itgb1, Itgb3, Itgb6, Itih1, Itpr3, Izumo4, Jaml, Jrk, Kalrn, Kat14, Katnal2, Kazn, Kbtbd8, Kcnma1, Kcnq4, Kcnt2, Kdm1a, Kdm3a, Kdm4b, Khk, Kiaa0586, Kif13a, Kif1b, Kif21a,
Kif26b, Kif2c, Kif5b, Kifap3, Klf12, Klf5, Klhl12, Klhl20, Klhl28, Klhl3, Kmt5a, Knl1, Kpna2, Kpna3, Kpna5, Kpnb1, Krit1, Krt39, Krt8, Ktn1, Kynu, L3mbtl3, Lama3, Lamb1, Lamp3,
Lars1, Lars2, Layn, Lce1e, Ldha, Ldlrad1, Lemd3, Leng8, Lgmn, Lhfpl2, Lifr, Lilrb4, Lime1, Lims1, Lipi, Lman1, Lmbr1, Lmnb1, Lmo7, Lpp, Lrch1, Lrfn3, Lrig1, Lrp1, Lrp12,
Lrp1b, Lrp2, Lrp6, Lrpprc, Lrrc20, Lrrc41, Lrrc47, Lrrfip2, Lrrk2, Lsg1, Lsm12, Lsm6, Ltbp1, Ltbp4, Ltf, Lum, Luzp2, Ly9, Lysmd4, Lzic, Macf1, Mad2l2, Maf, Magi1, Magi2,
Magi3, Maml2, Man1a2, Man2b2, Map1b, Map2k1, Map2k3, Map2k7, Map3k14, Map3k7, Map4k5, Mapk1, Mapk11, Mapre2, Marchf1, Marchf6, Marchf7, Mark1, Mark3, Mars1, Mast2, Mast3, Mavs, Mbd2, Mccc1,
Mcm4, Mcm9, Mcu, Me1, Med23, Med30, Med31, Mef2d, Megf6, Meox1, Mep1a, Mest, Metrn, Mettl1, Mettl9, Mex3c, Mfap3, Mfsd1, Mgme1, Mia2, Mical2, Micall2, Mideas, Miga1, Mill1,
Mill2, Mims1, Mink1, Miox, Mknk2, Mlip, Mllt6, Mlph, Mlxipl, Mmp1, Mmp14, Mmrn2, Mnat1, Mocos, Mocs2, Mogat3, Morc3, Morf4l1, Mov10, Mpdz, Mphosph6, Mpi, Mpped2, Mrgbp, Mroh8,
Mrpl1, Mrpl17, Mrpl22, Mrpl27, Mrpl42, Mrpl48, Mrps15, Mrps21, Mrtfb, Msh2, Msh4, Msi2, Msmo1, Mta2, Mtcl2, Mterf1, Mtfmt, Mthfd1l, Mtmr1, Mtmr10, Mtmr6, Mtr, Mtrex, Mtrr, Mtss2,
Mtx3, Muc12, Mx1, Mxi1, Mybpc1, Mycbp2, Myh15, Myh3, Mylk4, Myo10, Myo15b, Myo1e, Myo5c, Myo7b, Myo9a, Myocd, Myof, Myom2, Naa16, Naa25, Nab2, Nadsyn1, Nae1, Nalcn, Nampt,
Nap1l1, Nap1l4, Napg, Nars1, Nav2, Nbeal1, Nbr1, Ncapd2, Ncapd3, Ncapg, Nckap1, Nckap1l, Nckap5l, Ncmap, Ncoa1, Ncoa5, Ncoa6, Ncoa7, Ndc1, Ndrg3, Ndufa1, Ndufa9, Ndufaf7, Ndufb7, Ndufs1,
Ndufv2, Nectin2, Nedd1, Neil2, Neil3, Nek3, Nell1, Nell2, Nes, Neu3, Neurl4, Nfasc, Nfib, Nfs1, Nfx1, Nfxl1, Ngly1, Ngrn, Nhej1, Nhsl3, Nid1, Ninl, Nkd2, Nkx2-2, Nle1,
Nln, Nlrc3, Nlrc4, Nlrc5, Nlrp12, Nlrp6, Nlrx1, Nol11, Nol4, Nolc1, Nom1, Nop53, Nop58, Nos1, Notch4, Noxa1, Npepps, Npm1, Nr1i3, Nr5a2, Nrcam, Nrdc, Nrp1, Nsa2, Nsmaf,
Nsrp1, Nsun4, Nt5dc2, Nt5dc3, Ntpcr, Ntrk1, Nubp2, Nuf2, Nufip1, Nuggc, Nup153, Nup54, Nup58, Nvl, Nynrin, Oasl, Oat, Obscn, Ociad2, Odad1, Oga, Ogdh, Ogdhl, Ogfod3, Olfml2b,
Onecut2, Opa3, Optn, Orai1, Orc1, Orc5, Osmr, Ostm1, Otoa, Otulin, Oxr1, Pabpc1, Pabpc4, Pacs2, Padi3, Pah, Pald1, Pam, Pan3, Pank2, Panx1, Paox, Pappa2, Paqr5, Parp12,
Parp4, Parp8, Parva, Pask, Patl1, Paxip1, Pbx2, Pcdh15, Pced1a, Pcf11, Pcmt1, Pcnx2, Pcnx3, Pcolce2, Pcp4, Pcsk4, Pcyox1, Pdcd11, Pdcd4, Pde1a, Pde4dip, Pde6c, Pde8b, Pdgfd, Pdhx,
Pdia4, Pdia5, Pdpr, Pdss1, Pdzd7, Per3, Pex13, Pfas, Pfkfb2, Pgam1, Pgbd1, Pgr, Phactr3, Phaf1, Phf2, Phf20, Phldb2, Phldb3, Phlpp2, Phrf1, Pi4k2a, Pigr, Pik3c2a, Pik3c2g, Pikfyve,
Pip5k1b, Pip5k1c, Pip5kl1, Pirb, Pisd, Pkd1l3, Pkn1, Pkn2, Pla2g12a, Pla2g4f, Pla2g6, Plaa, Plag1, Plbd2, Plcg1, Plcg2, Plcl1, Plcz1, Pld1, Pld5, Plekha6, Plekha7, Plekhg2, Plekhm2, Plekhn1,
Plg, Plin1, Plin5, Plk2, Plk3, Plk5, Plod2, Plod3, Plscr4, Plvap, Plxna2, Plxnb1, Plxnc1, Pnn, Pnpt1, Pofut2, Poldip3, Polg, Polq, Polr1b, Polr1d, Polr2a, Polr2b, Polr2d, Polr2k,
Polr3b, Polr3d, Pom121, Pomt2, Potefam1l1, Pou5f1, Pou6f2, Ppa1, Ppargc1a, Ppargc1b, Ppfia2, Ppfibp1, Ppfibp2, Pphln1, Ppid, Ppil6, Ppip5k1, Ppp1r10, Ppp1r1c, Ppp1r21, Ppp1r3b, Ppp2r1a, Ppp2r5e, Ppp3cc, Ppp3r1,
Ppp4r2, Ppp4r3b, Pramef17, Prdx1, Prelid2, Prelp, Prkcq, Prkcsh, Prkcz, Prkg1, Prlr, Pros1, Proser1, Prpf4b, Prpf6, Prpsap1, Prr3, Prrc2a, Prtg, Psap, Psd3, Psip1, Psmb6, Psmd2, Psmd6,
Psmd9, Psme3, Psme4, Psmf1, Psph, Psrc1, Pstpip2, Ptar1, Ptch2, Ptdss2, Ptger3, Ptgfrn, Ptgr2, Pth2r, Ptk2, Ptk2b, Ptpn11, Ptpn12, Ptpn4, Ptpn9, Ptprb, Ptprd, Ptprf, Ptprn2, Pudp,
Purg, Pus10, Pwp1, Pwp2, Pwwp3a, Pxdc1, Pygo1, Qdpr, Qrich2, R3hcc1l, Rab11fip3, Rab11fip4, Rab18, Rab1a, Rab22a, Rab23, Rab3il1, Rab40c, Rabep1, Rabgap1l, Rabl6, Rad17, Rad18, Radx, Rai14,
Ralgapa1, Ranbp10, Ranbp17, Ranbp3, Rap1a, Rapgef1, Rapgef3, Rasa2, Rasa3, Rasal2, Rasef, Rasl11a, Rassf4, Raver1, Rbbp8, Rbfa, Rbfox3, Rbm17, Rbm28, Rbm33, Rbpms, Rcan1, Rcl1, Rcor3, Recql,
Recql5, Relch, Relt, Rfc4, Rfpl4a, Rgs10, Rgs22, Rgs3, Rgs4, Rgs7, Rhbdd3, Rhbg, Rhot2, Rhpn2, Ric8a, Riiad1, Rimoc1, Rin3, Riox2, Ripor1, Rmi1, Rmnd1, Rnf123, Rnf17, Rnf19a,
Rnf20, Rnf44, Rnf7, Rnh1, Robo3, Rock1, Rpa1, Rpap1, Rpl13, Rpl3, Rps21-ps1, Rps3a, Rps6ka2, Rps6ka4, Rps9, Rptor, Rpusd3, Rreb1, Rrm2b, Rspo4, Rsu1, RT1-Ba, RT1-Bb, RT1-CE16, RT1-Db1,
RT1-DMb, RT1-Hb-ps1, Rtkn, Rtl9, Rtn1, Rtn4ip1, Rttn, Runx2, Ryr3, Saal1, Safb2, Sall4, Sanbr, Sar1b, Sash1, Satb2, Saxo5, Saxo6, Sbno1, Scamp5, Scaper, Scarb2, Sccpdh, Scgb2a1, Scgn,
Scmh1, Scml4, Scn10a, Scnn1b, Scube2, Sdc4, Sdcbp, Sdf4, Sdha, Sdk2, Sec22a, Sec22c, Sec23a, Sec24b, Sec24c, Sec63, Sel1l3, Selenoo, Sema4d, Sema6a, Sema6d, Senp2, Senp7, Sepsecs, Septin7,
Serbp1, Sergef, Serpina12, Sertad3, Sesn3, Setd7, Setd9-ps1, Sfrp5, Sftpd, Sfxn5, Sgk2, Sgpl1, Sgsm1, Sgsm2, Sh2b1, Sh3d19, Sh3gl2, Sh3pxd2b, Shcbp1, She, Shkbp1, Shld2, Shox2, Shroom2, Shroom3,
Sike1, Simc1, Sirt5, Skic3, Slc11a2, Slc12a6, Slc12a7, Slc12a9, Slc15a1, Slc16a14, Slc16a7, Slc17a3, Slc17a9, Slc18b1, Slc22a22, Slc24a4, Slc25a19, Slc25a44, Slc26a9, Slc30a7, Slc36a1, Slc37a1, Slc37a2, Slc37a3, Slc38a2,
Slc38a7, Slc3a1, Slc44a2, Slc46a3, Slc47a1, Slc6a13, Slc7a9, Slc8a1, Slc9a1, Slc9c1, Slc9d1, Slco2a1, Slco2b1, Slco4c1, Slco5a1, Slmap, Smad1, Smarcc1, Smarcd1, Smc3, Smc5, Smchd1, Smco4, Smg5, Smoc1,
Smoc2, Snca, Snrnp200, Sntb2, Snupn, Snx1, Snx17, Snx19, Snx29, Snx3, Snx8, Soat1, Sorbs1, Sorbs3, Sort1, Sox5, Sp100, Spag5, Spata18, Spatc1l, Spef2, Sphk2, Spink5, Spire2, Spon1,
Sppl3, Spsb2, Sptan1, Sptbn1, Sptbn5, Sqor, Srebf1, Srf, Srgap3, Srl, Srp68, Srp72, Srrd, Srrm2, Srsf3, Ssh2, Ssr3, Sstr1, Ssx1, St7l, Stab1, Stab2, Stac, Stap1, Stap2,
Stard5, Stat4, Stk11ip, Stk24, Stk33, Stoml1, Stpg2, Stradb, Strn, Stxbp1, Stxbp2, Stxbp5, Stxbp5l, Styk1, Sugp2, Sulf2, Sult2a1, Supt5h, Susd2, Suz12, Svep1, Swt1, Sycp2, Syde2, Syncrip,
Syne3, Synm, Syt10, Syt16, Sytl2, Sytl3, Sytl4, Tab2, Tacc2, Tacc3, Tada1, Taf1, Taf4, Taf8, Tanc1, Tarbp1, Tars1, Tars2, Tasor2, Tatdn2, Tbc1d15, Tbc1d17, Tbcd, Tbce, Tbl1x,
Tbl3, Tbrg4, Tbx5, Tcea2, Tcf4, Tcf7l2, Tcp11l2, Tdg, Tdrd3, Tdrd5, Tdrd9, Tecpr2, Tenm1, Tenm3, Tepsin, Terb1, Tesmin, Tex2, Tex9, Tf, Tfap2b, Tfap2c, Tfb1m, Tfeb, Tfr2,
Tgfbr3, Tgm2, Thada, Thsd1, Thsd7a, Thumpd3, Tial1, Tiam1, Timd4, Timm10b, Tinag, Tle1, Tle3, Tlk1, Tln1, Tln2, Tm6sf2, Tm9sf2, Tm9sf3, Tmc7, Tmc8, Tmco4, Tmem106c, Tmem132c, Tmem135,
Tmem150c, Tmem161b, Tmem175, Tmem184a, Tmem184c, Tmem192, Tmem209, Tmem38b, Tmem59, Tmem63c, Tmem9b, Tmpo, Tmprss12, Tmprss3, Tmtc1, Tnfrsf25, Tnfrsf8, Tnks, Tnks2, Tnn, Tnnc2, Tnpo1, Tns1, Tns2, Tob1,
Togaram2, Tomm40l, Top1mt, Top3b, Topaz1, Topbp1, Tp53bp1, Tpcn1, Tpd52l2, Tpm3, Tpsg1, Tpte2, Tpx2, Trafd1, Trak1, Tram2, Trank1, Trappc6b, Trdmt1, Trhde, Trib1, Trim10, Trim17, Trim23, Trim33,
Trip12, Trit1, Trpc4, Trpm7, Trpm8, Tslp, Tspan14, Tspan31, Tspan8, Tspoap1, Tsr1, Tstd2, Ttc27, Ttc29, Ttc3, Ttc38, Ttc39b, Ttk, Ttll10, Ttll2, Ttyh2, Tubd1, Tube1, Tuft1, Tulp4,
Tut7, Tvp23a, Twnk, Txnrd1, Txnrd2, Tyk2, U2surp, Uaca, Ubap1, Ubap2, Ube2i, Ube3c, Ubr2, Ubr3, Ubr5, Ubr7, Ubxn10, Ubxn11, Ubxn8, Ufl1, Ugdh, Uggt1, Uggt2, Ugp2, Ugt2b34l1,
Uhmk1, Ulk1, Ulk4, Umodl1, Unc13d, Unc45a, Unc50, Unc79, Unc93a, Upf3a, Urb1, Ush1g, Uso1, Usp14, Usp22, Usp31, Usp33, Usp34, Usp37, Usp38, Usp40, Usp50, Usp6nl, Usp9y, Utp11,
Utrn, Vamp2, Vamp3, Vat1l, Vav3, Vcl, Vcp, Vezt, Vil1, Vps11, Vps13d, Vps33a, Vps39, Vps53, Vps8, Vsig2, Vwa3b, Vwa7, Wasf1, Wbp11, Wdr13, Wdr27, Wdr3, Wdr33, Wdr35,
Wdr37, Wdr4, Wdr48, Wdr49, Wdr75, Wdr81, Wdr88, Wdr91, Wfdc1, Wfikkn1, Wwc1, Wwc2, Wwtr1, Xpnpep1, Xpo7, Xrn1, Xrra1, Xylb, Yae1, Ybx2, Ybx3, Yeats2, Yif1a, Yif1b, Ypel2,
Ythdc2, Ywhah, Zbtb11, Zbtb34, Zc3h4, Zc3h7a, Zc3hav1, Zcchc10, Zcchc24, Zcchc8, Zdhhc9, Zfc3h1, Zfp106, Zfp143, Zfp276, Zfp280d, Zfp3, Zfp326, Zfp335, Zfp366, Zfp384, Zfp46, Zfp512, Zfp512b, Zfp521,
Zfp57, Zfp608, Zfp609, Zfp683, Zfp7, Zfp711, Zfp719, Zfp729, Zfp862, Zgrf1, Zkscan2, Zkscan5, Zmat3, Znf709l, Zng1a, Znhit6, Zp3, Zup1, Zwint, Zyg11a, Zzef1, Zzz3

Shown not to apply (1):
- Ezh2 : no association, ISO PMID:24179546

Further genes annotated to more specific terms (18):
- Rac1 (Rac family small GTPase 1)
- Mir152 (microRNA 152)
- Gata6 (GATA binding protein 6)
- Fut1 (fucosyltransferase 1)
- Kdm5c (lysine demethylase 5C)
- Runx1 (RUNX family transcription factor 1)
- Hsp90aa1 (heat shock protein 90 alpha family class A member 1)
- Foxp3 (forkhead box P3)
- Mir200b (microRNA 200b)
- Terc (telomerase RNA component)
- Mir221 (microRNA 221)
- Xpo1 (exportin 1)
- Fut2 (fucosyltransferase 2)
- Hsp90ab1 (heat shock protein 90 alpha family class B member 1)
- Tep1 (telomerase associated protein 1)
- Becn1 (beclin 1)
- S100b (S100 calcium binding protein B)
- Lcn2 (lipocalin 2)

Identifier: DOID:4947
Synonyms: adult primary cholangiocarcinoma; adult primary cholangiocellular carcinoma; cholangiocarcinomas; Cholangiocellular Carcinoma; cholangiocellular carcinomas; cholangiosarcoma
Parent terms: is a bile duct adenocarcinoma
Child terms with annotated genes: extrahepatic bile duct carcinoma (5); intrahepatic cholangiocarcinoma (33)
